microRNA set: Rnf169
Species: Mus musculus
Database: miEAA, miRTarBase mature

microRNAs (7):
- mmu-miR-3074-2-3p
- mmu-miR-1843a-5p
- mmu-miR-693-3p
- mmu-miR-149-5p
- mmu-miR-3068-5p
- mmu-miR-337-3p
- mmu-miR-425-5p
